Curated Gene Ontology annotations of one organism
Evidence codes: IDA direct assay

symbiont-mediated suppression of host CRISPR-cas system (biological process, GO:0098672)
- D1811_026 (Acr-like protein): involved in, IDA PMID:30046034

Organism: Streptococcus phage D1811
